Organism: Homo sapiens
Source: Enrichr library Elsevier Pathway Collection
Set type: genes taking part in a curated pathway
Resource: http://www.transgene.ru/disease-pathways/

Genes (16):
BRAF CREB1 FOS JUN MAP2K1 MAP2K2 MAPK1 MAPK3 POU1F1 PREB PRL RAF1 RASGRF1 RASGRP1 TRH TRHR

Gene list: Hypothyrodism Associated Hyperprolactinemia
